microRNA set: GCCAAGU
Species: Homo sapiens
Database: miEAA, miRBase Seed family mature

microRNAs (1):
- hsa-miR-4480
